PMC6503873-aging-11-101904-s002.xlsx-BL O Vs CON O-Up-regulated Genes
Homo sapiens, Enrichr library Rummagene signatures

Study: PMC6503873
Set type: gene sets mined from supplementary tables of open-access papers
Resource: https://rummagene.com/

Labelled up (625):
A2M AAK1 ABCA1 ABCA5 ABCC4 ABHD2 ABHD3 ABHD4 ABRAXAS1 ACCS ACOT9 ACP2 ACSL3 ACTA2 ACTG2 ACTN1 ACTN4 ADAM15 ADAMTS10 ADAMTS2 ADCY4 ADGRL4 ADSS2 AFAP1 ALPK3
AMDHD2 AMPD3 ANGPT2 ANGPTL2 ANGPTL4 ANKRD1 ANKRD28 ANKRD50 ANXA1 ANXA2 ANXA2P2 AP5Z1 APLNR ARHGAP1 ARHGAP17 ARHGAP27 ARHGDIA ARHGEF12 ARHGEF2 ARID5A ARMCX1 ARMCX4 ARSA ARVCF ASAH1
ASAP1 ASB5 ATL3 ATOH8 ATP11B ATP13A1 ATP13A3 ATP1A1 ATP1B3 ATP2B1 AUTS2 BACH2 BAX BAZ1A BBC3 BCAR1 BCL3 BGN BMAL1 BMP1 BTAF1 BZW1 C1R C1RL C1S
C3 CACHD1 CALD1 CALHM5 CAPN15 CAPZA1 CAST CAV1 CBFB CBL CCDC14 CCDC80 CCDC88C CCN1 CCPG1 CD109 CD151 CD248 CD276 CD44 CD63 CD68 CDC14B CDC14C CDC37L1
CDH5 CDK6 CDKL5 CDKN1A CDS2 CEP170B CERK CES2 CES3 CFB CHD2 CHD7 CHMP1B CHRD CHRNA1 CHRND CHST15 CIC CITED2 CLCN5 CLCN6 CLCN7 CLDN5 CLIC1 CLIC4
CLSTN3 CMIP CNKSR2 CNN1 CNOT12 CNOT9 CNRIP1 COA7 COBLL1 COL18A1 COL1A1 COL1A2 COL3A1 COL4A1 COL4A2 COL4A3 COL5A1 COL5A2 COL5A3 COL6A1 COLGALT1 CORO1C CPEB4 CPNE8 CPT1A
CREB3L2 CREBZF CRIM1 CRY1 CSF1 CSPG4 CSRP1 CTTN CYFIP1 CYP1B1 CYP26B1 CYP51A1 DAB2 DACH1 DAPK3 DCLK1 DDN DDX17 DDX5 DDX55 DGKD DGKZ DIAPH1 DLGAP4 DNAJA4
DOK7 DOT1L DSEL DUSP8 DYNLT1 EBF2 ECM1 ECSCR EDARADD EEIG1 EFEMP1 EGR1 EHD2 EIF2AK3 ELK3 ELN EMCN EML3 EMP3 ENAH ENDOD1 ENO1 EOGT EPB41L3 ERO1A
ESCO1 ESYT1 ESYT2 ETS2 ETV5 FABP4 FADS3 FAM110B FAM241A FAM91A1 FASN FBLIM1 FBXO10 FGD5 FLCN FLI1 FLNA FLNB FLNC FMNL2 FNDC3B FNIP2 FRMD4A FRMD8 FRMD8P1
FST FSTL1 FTL FUBP1 FXYD5 FZD6 GABARAPL1 GABARAPL3 GADD45A GAK GATAD1 GATAD2A GATD1 GGT5 GIMAP6 GIMAP8 GJA1 GLMP GNG11 GPSM2 GPX3 GRAMD1B GRAMD4 GUCY1B1 HACD3
HBEGF HECTD2 HMCN1 HMOX1 HNRNPU HPS3 HPS4 HSD3B7 IFFO1 IFITM2 IFITM3 IFRD1 IGFBP2 IGFBP4 IGFBP7 IL12RB2 IL1R1 IL33 IL6R INF2 INPP5B IQGAP1 IRF2BPL ITGA1 ITGA3
ITIH4 ITPRIP ITSN2 JAZF1 KCNN3 KCNQ4 KDR KIAA1671 KIF13B KIF9 KIFC3 KLHL29 KLHL34 KLHL40 KPNA1 KSR1 LAMA4 LAMA5 LAMC1 LENG8 LGALS3 LGALS9 LGALS9B LGALS9C LHFPL2
LIMA1 LIMS1 LMNA LONRF3 LOX LOXL2 LOXL4 LPP LRATD2 LRIG3 LRRC30 LRRC8B LUC7L3 LUM MAFF MAFK MAP10 MAP2K3 MAP3K14 MAP3K2 MAP3K8 MAPK8IP3 MARK1 MAST2 MAST4
MCAM MCTP1 MDM2 MECOM METTL1 MFSD12 MGAT3 MMP14 MNDA MNT MOSPD2 MSN MVP MYH9 MYO10 MYO15B MYO1B MYO1E MYO5A MYOF MZF1 NAB2 NABP1 NANP NAP1L5
NCOA7 NCS1 NEDD4 NEURL1B NFAT5 NFIL3 NFKB2 NID2 NNMT NOP58 NR4A3 NRAS NRBP2 NRP1 NSMCE4A NT5DC3 OGT ORAI2 OSBPL8 OSMR P3H1 PALMD PAMR1 PANX1 PARVA
PCNT PCOLCE PCSK7 PDCD4 PDE4D PDE7B PDE8A PDK4 PECAM1 PFKP PHC2 PHLDA1 PHLDB2 PHYKPL PI4K2B PIEZO1 PIK3CB PKP4 PLA2G15 PLAU PLCE1 PLEKHG2 PLEKHO1 PLOD3 PLP2
PLPP1 PLS3 PLSCR4 PLTP PLVAP PLXNB2 PLXND1 PMP22 POLE POR PPARGC1A PPARGC1B PPIA PPIB PPP1R13L PPP1R16B PPP1R18 PPP1R27 PPP2R1B PPP2R5A PPRC1 PPTC7 PRAG1 PRCP PREPL
PRKAG2 PRNP PRXL2C PSD3 PTBP1 PTBP3 PTGFR PTMS PTPRG PVR PXDN PYHIN1 PZP RAB11FIP3 RAB15 RALGAPA1 RARA RBFOX2 RBM15 RBM20 RBPMS RCC2 RELB RETREG1 RFLNB
RFX3 RHBDF1 RHEB RHOBTB2 RICTOR RIMKLB RND3 RNF125 ROBO4 RPL3 RRAD RRBP1 RRP12 RRS1 RUBCN RUFY3 RUNX1 S100A10 S1PR3 SAMD8 SAT1 SDC4 SDCBP SEC24A SEC61A1
SELENON SEMA6B SERPINH1 SESN3 SFPQ SGK1 SGMS2 SGSH SGSM2 SH2B3 SH3BGRL3 SH3BP5 SH3PXD2B SHE SHROOM4 SIK1 SIK2 SIK3 SIRAL2 SLC11A2 SLC15A4 SLC17A5 SLC25A1 SLC25A5 SLC35B4
SLC36A1 SLC37A1 SLC38A7 SLC39A10 SLC3A2 SLC5A6 SLC66A1 SLC7A1 SLC7A6 SMC5 SNED1 SNN SOCS6 SOCS7 SORT1 SOX4 SPAG9 SPARC SPEN SPTAN1 SPTSSA SREK1 SRPRB SRPX SRSF10
SRSF11 SRSF5 SRSF6 SRXN1 STAB1 STAT3 STING1 STOM STOX2 STRIP2 STX3 SYNE1 SYNJ2 SYTL2 TAF1D TAGLN2 TANC1 TANGO2 TCN2 TEK TEP1 TFAP4 TGFB2 TGFBR2 THOC6
THY1 TIAM2 TIGD5 TIMP1 TINAGL1 TKT TM4SF1 TM9SF3 TMED3 TMEM140 TMEM165 TMEM176A TMEM184B TMEM214 TMEM43 TMEM63B TMEM87B TMSB10 TMSB4X TNC TNFAIP3 TNFRSF10A TNFRSF10B TNFRSF10C TNFRSF10D
TNFRSF12A TNFRSF14 TNFRSF1B TP53 TP63 TPM4 TRAF5 TRAM2 TRIM25 TRIM38 TRIM52 TRPM7 TSPAN13 TSPAN15 TULP4 TXLNA TYMP UAP1L1 UBE2J1 UBR5 UCK2 UCP3 UGGT2 USP28 USP31
VAMP1 VASH1 VCAM1 VCAN VGLL2 VGLL3 VWF WASF2 WDFY1 WDR1 WDR81 WIPF3 WSB1 XIRP1 XPR1 YWHAQ ZBTB9 ZFAND5 ZHX2 ZMIZ1 ZNF274 ZNF385A ZNF462 ZNF608 ZNF629
